Phenotype: decreased Lsm2-8 complex binding
Species: Schizosaccharomyces pombe
Database: PomBase single-locus phenotype annotations
Description: A molecular function phenotype in which occurrence of Lms2-8 complex binding by a gene product (usually a protein) in a mutant is decreased. The affected gene product may be encoded by the mutated gene, or by a different gene.
Identifier: FYPO:0007885
Synonyms: reduced Lsm2-8 complex binding
Parent terms: is a abnormal protein complex binding

Genes whose perturbation gives this phenotype (1):
- pof8 (LARP7 family RNA-binding protein Pof8/Lar7): pof8-L7R (amino_acid_mutation, Not assayed or wild type, Co-immunoprecipitation experiment) PMID:33378677
